# zymosan

Organism: Homo sapiens
Source: Harmonizome dataset GeneRIF Biological Term Annotations
Set type: biological term
Association: gene-biological term associations from literature-supported statements describing functions of genes
Measurement: association by literature curation

Genes (10):
- CFP (complement factor properdin)
- CLEC7A (C-type lectin domain containing 7A)
- CXCL8 (C-X-C motif chemokine ligand 8)
- FCGR2A (Fc gamma receptor IIa)
- FCGR3B (Fc gamma receptor IIIb)
- ITGAM (integrin subunit alpha M)
- MBL3P (mannose-binding lectin family member 3, pseudogene)
- PLA2G4A (phospholipase A2 group IVA)
- SFTPA1 (surfactant protein A1)
- TLR2 (toll like receptor 2)
